# Secondary osteoporosis

Organism: Homo sapiens
Source: DisGeNET, all sources
Class: Disease or Syndrome

Score below 0.1, mostly text-mined (15):
DMD BEST1 BGLAP CTNNB1 GGT1 LEP PPARG PTH GGTLC1 COPD GGTLC5P GGTLC3 GGT2P GGTLC4P LOC102724197

UMLS: C3839589
